# PMC6733509-pone.0222345.s003.docx-0-ATF3 ATF3

Organism: Homo sapiens
Source: Enrichr library Rummagene transcription factors
Set type: gene sets mined from supplementary tables of open-access papers
Resource: https://rummagene.com/

Genes (11):
- HIF3A (hypoxia inducible factor 3 subunit alpha)
- SPSB1 (splA/ryanodine receptor domain and SOCS box containing 1)
- IGLL5 (immunoglobulin lambda like polypeptide 5)
- ULK1 (unc-51 like autophagy activating kinase 1)
- CEBPA (CCAAT enhancer binding protein alpha)
- IGLL1 (immunoglobulin lambda like polypeptide 1)
- DSTN (destrin, actin depolymerizing factor)
- NR3C1 (nuclear receptor subfamily 3 group C member 1)
- PMP22 (peripheral myelin protein 22)
- RAB15 (RAB15, member RAS oncogene family)
- FST (follistatin)

Study: PMC6733509
